Organism: Homo sapiens
Source: Orphanet rare diseases and associated genes

Associated genes (1):
- PDGFRB (platelet derived growth factor receptor beta): part of a fusion gene, PMID:17296564

Disease: Chronic myeloproliferative disease, unclassifiable
A rare hematological neoplasm characterized by clonal proliferation of myeloid precursors in the bone marrow, blood and other tissues (spleen, liver), with clinical, morphological and molecular features of myeloproliferative neoplasms (MPN), failing to meet criteria of a specific MPN. The presentation is nonspecific and variable and often includes leukocytosis, thrombocytosis and anemia. Splenomegaly, hepatomegaly as well as fatigue, malaise or weight loss may appear in advanced stages.
Identifier: ORPHA:86830
Parent terms: is a Myeloproliferative neoplasm
